# PROPYLPYRAZOLETRIOL

Organism: Homo sapiens
Source: Harmonizome dataset DGIdb Drug Targets 2026
Set type: drug
Association: protein-drug associations by data aggregation and curation
Measurement: association by data aggregation

Genes (11):
ESR1, HIF1A, NR3C1, PPARG, ATXN2, HSD17B10, CYP2C9, CYP2C19, CYP1A2, CYP2D6, CYP3A4

Link: https://dgidb.org/results?searchType=drug&searchTerms=PROPYLPYRAZOLETRIOL
